# corneal edema

Organism: Homo sapiens
Source: Harmonizome dataset DISEASES Text-mining Gene-Disease Association Evidence Scores
Set type: disease
Association: gene-disease associations from automated text-mining of biomedical literature
Measurement: association by text-mining

Genes (124):
- PBK (PDZ binding kinase)
- FBXO7 (F-box protein 7)
- VSX1 (visual system homeobox 1)
- SLC4A11 (solute carrier family 4 member 11)
- SCP2D1 (SCP2 sterol binding domain containing 1)
- CTXN1 (cortexin 1)
- TNC (tenascin C)
- OVOL2 (ovo like zinc finger 2)
- TJP1 (tight junction protein 1)
- DHX9 (DExH-box helicase 9)
- TGFBI (transforming growth factor beta induced)
- SMAD5-AS1 (SMAD5 antisense RNA 1)
- PTCH1 (patched 1)
- RNGTT (RNA guanylyltransferase and 5'-phosphatase)
- KERA (keratocan)
- SLC16A7 (solute carrier family 16 member 7)
- FBN1 (fibrillin 1)
- COL8A2 (collagen type VIII alpha 2 chain)
- UST (uronyl 2-sulfotransferase)
- FN1 (fibronectin 1)
- MIP (major intrinsic protein of lens fiber)
- NARF (nuclear prelamin A recognition factor)
- KRT3 (keratin 3)
- PDLIM2 (PDZ and LIM domain 2)
- PKP3 (plakophilin 3)
- TGFB2 (transforming growth factor beta 2)
- DNAH8 (dynein axonemal heavy chain 8)
- KCNC3 (potassium voltage-gated channel subfamily C member 3)
- CTSF (cathepsin F)
- SLC16A4 (solute carrier family 16 member 4)
- CBARP (CACN subunit beta associated regulatory protein)
- DCN (decorin)
- SLC16A3 (solute carrier family 16 member 3)
- FBLIM1 (filamin binding LIM protein 1)
- IFITM2 (interferon induced transmembrane protein 2)
- FAM3C (FAM3 metabolism regulating signaling molecule C)
- DNTT (DNA nucleotidylexotransferase)
- POU2F1 (POU class 2 homeobox 1)
- CDK13 (cyclin dependent kinase 13)
- AQP5 (aquaporin 5)
- SPATA21 (spermatogenesis associated 21)
- IL1A (interleukin 1 alpha)
- AQP3 (aquaporin 3 (Gill blood group))
- MLX (MAX dimerization protein MLX)
- NID2 (nidogen 2)
- LAMA3 (laminin subunit alpha 3)
- LCN1 (lipocalin 1)
- FBLN2 (fibulin 2)
- FGF2 (fibroblast growth factor 2)
- PTPRF (protein tyrosine phosphatase receptor type F)
- AFM (afamin)
- PLAT (plasminogen activator, tissue type)
- CORO1A (coronin 1A)
- SERPINA4 (serpin family A member 4)
- CSPG5 (chondroitin sulfate proteoglycan 5)
- SERPINB8 (serpin family B member 8)
- TACSTD2 (tumor associated calcium signal transducer 2)
- SMC3 (structural maintenance of chromosomes 3)
- HLA-DMA (major histocompatibility complex, class II, DM alpha)
- COX4I1 (cytochrome c oxidase subunit 4I1)
- RAMP2 (receptor activity modifying protein 2)
- ADRA1A (adrenoceptor alpha 1A)
- HRG (histidine rich glycoprotein)
- B2M (beta-2-microglobulin)
- ACOT13 (acyl-CoA thioesterase 13)
- STAP2 (signal transducing adaptor family member 2)
- CHMP2A (charged multivesicular body protein 2A)
- ABO (ABO, alpha 1-3-N-acetylgalactosaminyltransferase and alpha 1-3-galactosyltransferase)
- MUC16 (mucin 16, cell surface associated)
- CALCRL (calcitonin receptor like receptor)
- PRB3 (proline rich protein BstNI subfamily 3)
- STK38 (serine/threonine kinase 38)
- NFE2L2 (NFE2 like bZIP transcription factor 2)
- ACOT7 (acyl-CoA thioesterase 7)
- SLC4A4 (solute carrier family 4 member 4)
- BMP4 (bone morphogenetic protein 4)
- COL4A1 (collagen type IV alpha 1 chain)
- DPT (dermatopontin)
- ATXN7 (ataxin 7)
- NOVA2 (NOVA alternative splicing regulator 2)
- CAV2 (caveolin 2)
- ALOX12 (arachidonate 12-lipoxygenase, 12S type)
- NES (nestin)
- AKR1C3 (aldo-keto reductase family 1 member C3)
- CDH2 (cadherin 2)
- SEBOX (SEBOX homeobox)
- AIRE (autoimmune regulator)
- PER1 (period circadian regulator 1)
- CAV1 (caveolin 1)
- KRT8 (keratin 8)
- C3 (complement C3)
- NDUFS3 (NADH:ubiquinone oxidoreductase core subunit S3)
- NID1 (nidogen 1)
- TIMP1 (TIMP metallopeptidase inhibitor 1)
- ALB (albumin)
- ITGB1 (integrin subunit beta 1)
- LAMB2 (laminin subunit beta 2)
- CALCR (calcitonin receptor)
- GYPE (glycophorin E (MNS blood group))
- TGFB1 (transforming growth factor beta 1)
- MMP2 (matrix metallopeptidase 2)
- CD34 (CD34 molecule)
- SERPINB6 (serpin family B member 6)
- LUM (lumican)
- CA1 (carbonic anhydrase 1)
- OR10K2 (olfactory receptor family 10 subfamily K member 2)
- AQP4 (aquaporin 4)
- ITGB2 (integrin subunit beta 2)
- MMP9 (matrix metallopeptidase 9)
- ADRA1D (adrenoceptor alpha 1D)
- BGN (biglycan)
- HLA-C (major histocompatibility complex, class I, C)
- DES (desmin)
- VCAN (versican)
- TGFB3 (transforming growth factor beta 3)
- COX5A (cytochrome c oxidase subunit 5A)
- ENO1 (enolase 1)
- CCR1 (C-C motif chemokine receptor 1)
- CLU (clusterin)
- AQP2 (aquaporin 2)
- HLA-G (major histocompatibility complex, class I, G)
- ANXA2 (annexin A2)
- MPIG6B (megakaryocyte and platelet inhibitory receptor G6b)
- IL7R (interleukin 7 receptor)
